microRNA set: asparagine transport (GO:0006867)
Species: Homo sapiens
Database: miEAA, GO Annotations indirect mature

microRNAs (182):
hsa-miR-6811-3p, hsa-miR-7160-5p, hsa-miR-7106-5p, hsa-miR-501-5p, hsa-miR-301a-3p, hsa-miR-4291, hsa-miR-564, hsa-miR-5197-5p, hsa-miR-504-3p, hsa-miR-30c-2-3p, hsa-miR-6513-5p, hsa-let-7f-5p, hsa-miR-548t-3p, hsa-miR-4661-3p, hsa-miR-6884-5p, hsa-miR-551b-5p, hsa-miR-4524a-3p, hsa-miR-4701-5p, hsa-miR-615-3p, hsa-miR-30e-5p, hsa-miR-548s, hsa-miR-5006-3p, hsa-miR-1976, hsa-miR-371a-5p, hsa-miR-4659a-3p,
hsa-miR-1264, hsa-miR-3187-3p, hsa-miR-541-3p, hsa-miR-323a-5p, hsa-miR-4423-5p, hsa-miR-4474-5p, hsa-miR-6748-5p, hsa-miR-516a-5p, hsa-miR-4295, hsa-miR-550a-3-5p, hsa-miR-6501-5p, hsa-miR-130a-3p, hsa-miR-6769a-5p, hsa-miR-4500, hsa-miR-6894-5p, hsa-miR-141-5p, hsa-miR-3194-5p, hsa-miR-1271-3p, hsa-miR-550a-5p, hsa-miR-6747-3p, hsa-miR-211-5p, hsa-miR-500a-5p, hsa-miR-548as-3p, hsa-miR-19b-2-5p, hsa-miR-6888-5p,
hsa-miR-450a-1-3p, hsa-miR-6883-5p, hsa-miR-4430, hsa-miR-3920, hsa-let-7g-5p, hsa-miR-4524b-3p, hsa-miR-765, hsa-miR-202-3p, hsa-miR-4310, hsa-miR-3122, hsa-miR-30c-5p, hsa-miR-3929, hsa-miR-7977, hsa-miR-6880-5p, hsa-miR-4755-3p, hsa-miR-204-5p, hsa-miR-30d-5p, hsa-miR-6785-5p, hsa-miR-5010-3p, hsa-miR-519d-5p, hsa-miR-3654, hsa-miR-183-5p, hsa-miR-6741-5p, hsa-miR-4477a, hsa-miR-6780a-5p,
hsa-miR-3170, hsa-miR-30a-5p, hsa-miR-6823-5p, hsa-let-7c-5p, hsa-miR-4722-3p, hsa-miR-6890-5p, hsa-miR-4478, hsa-miR-616-5p, hsa-miR-29a-5p, hsa-miR-3689a-3p, hsa-miR-24-2-5p, hsa-miR-6855-5p, hsa-miR-4458, hsa-miR-665, hsa-miR-6727-3p, hsa-miR-129-5p, hsa-miR-876-3p, hsa-miR-654-5p, hsa-miR-3689b-3p, hsa-miR-122-5p, hsa-miR-6514-3p, hsa-miR-744-3p, hsa-miR-2113, hsa-miR-19b-1-5p, hsa-miR-106a-3p,
hsa-let-7d-5p, hsa-miR-1911-5p, hsa-miR-488-5p, hsa-miR-6890-3p, hsa-miR-372-5p, hsa-miR-588, hsa-miR-4659b-3p, hsa-miR-4778-3p, hsa-miR-6794-3p, hsa-miR-3666, hsa-miR-485-5p, hsa-miR-125a-3p, hsa-miR-371b-5p, hsa-miR-6769b-5p, hsa-miR-330-3p, hsa-miR-30c-1-3p, hsa-miR-411-5p, hsa-miR-548ay-3p, hsa-miR-887-5p, hsa-miR-7847-3p, hsa-miR-454-3p, hsa-miR-4520-3p, hsa-miR-1273h-5p, hsa-let-7a-5p, hsa-miR-6799-5p,
hsa-let-7i-5p, hsa-miR-3675-3p, hsa-miR-373-5p, hsa-miR-5002-5p, hsa-miR-7157-5p, hsa-miR-6787-3p, hsa-miR-19a-5p, hsa-miR-4728-5p, hsa-miR-7162-3p, hsa-miR-4775, hsa-miR-8063, hsa-miR-6832-5p, hsa-miR-4695-3p, hsa-miR-4639-3p, hsa-miR-6835-3p, hsa-miR-4662a-3p, hsa-miR-1972, hsa-miR-605-5p, hsa-miR-548ap-3p, hsa-miR-7154-3p, hsa-miR-130b-3p, hsa-miR-3913-5p, hsa-miR-4772-3p, hsa-miR-149-3p, hsa-miR-3934-5p,
hsa-miR-548at-3p, hsa-miR-98-5p, hsa-miR-6779-5p, hsa-miR-30b-3p, hsa-miR-214-5p, hsa-miR-4781-3p, hsa-miR-6788-5p, hsa-miR-623, hsa-miR-766-5p, hsa-miR-3658, hsa-miR-4638-3p, hsa-miR-92a-2-5p, hsa-miR-3652, hsa-miR-7856-5p, hsa-miR-24-1-5p, hsa-miR-4755-5p, hsa-miR-1304-3p, hsa-miR-6736-3p, hsa-miR-3135b, hsa-miR-548aa, hsa-miR-764, hsa-miR-6875-3p, hsa-miR-8086, hsa-let-7b-5p, hsa-miR-193b-5p,
hsa-miR-30b-5p, hsa-let-7e-5p, hsa-miR-4435, hsa-miR-3689c, hsa-miR-4721, hsa-miR-145-3p, hsa-miR-301b-3p
